Epilepsy, Orbito-Frontal
Homo sapiens, DisGeNET, curated associations

UMLS: C0751643
Class: Disease or Syndrome

Associated genes (4):
- CHRNA4 (cholinergic receptor nicotinic alpha 4 subunit): score 0.30; CTD; 3 papers
- CHRNB2 (cholinergic receptor nicotinic beta 2 subunit): score 0.30; CTD; 1 papers
- SLC4A10 (solute carrier family 4 member 10): score 0.30; CTD; 1 papers
- KCNT1 (potassium sodium-activated channel subfamily T member 1): score 0.30; CTD; 1 papers
